Clarias gariepinus: curated Gene Ontology annotations
Source: UniProt-GOA
Evidence codes: ISS sequence or structural similarity

extracellular region (cellular component, GO:0005576)
- GH (Growth hormone): located in, ISS
- gnrh1 (Progonadoliberin-1): located in, ISS
- gnrh2 (Progonadoliberin-2): located in, ISS
- cga (Glycoprotein hormones alpha chain): located in, ISS

follicle-stimulating hormone complex (cellular component, GO:0016914)
- cga: part of, ISS

membrane (cellular component, GO:0016020)
- fsh-r (Follicle-stimulating hormone receptor): located in, ISS

choriogonadotropin hormone binding (molecular function, GO:0038106)
- fsh-r: enables, ISS

follicle-stimulating hormone activity (molecular function, GO:0016913)
- Q8AXM4 (Glycoprotein hormone subunit beta domain-containing protein): enables, ISS
- cga: enables, ISS

follicle-stimulating hormone receptor activity (molecular function, GO:0004963)
- fsh-r: enables, ISS

follicle-stimulating hormone receptor binding (molecular function, GO:0031762)
- cgbb (Gonadotropin subunit beta-2): enables, ISS
- Q8AXM4: enables, ISS

lutropin-choriogonadotropic hormone receptor binding (molecular function, GO:0031775)
- cgbb: enables, ISS

protein heterodimerization activity (molecular function, GO:0046982)
- cgbb: enables, ISS
- cga: enables, ISS

G protein-coupled receptor signaling pathway (biological process, GO:0007186)
- cga: involved in, ISS

hyperosmotic salinity response (biological process, GO:0042538)
- GH: involved in, ISS

positive regulation of androgen secretion (biological process, GO:2000836)
- cgbb: involved in, ISS
- Q8AXM4: involved in, ISS

positive regulation of estradiol secretion (biological process, GO:2000866)
- cgbb: involved in, ISS
- Q8AXM4: involved in, ISS

positive regulation of gene expression (biological process, GO:0010628)
- cgbb: involved in, ISS
- Q8AXM4: involved in, ISS

positive regulation of steroid biosynthetic process (biological process, GO:0010893)
- cga: involved in, ISS

regulation of signaling receptor activity (biological process, GO:0010469)
- cga: involved in, ISS

response to L-arginine (biological process, GO:1903576)
- GH: involved in, ISS

response to peptide hormone (biological process, GO:0043434)
- GH: involved in, ISS

response to starvation (biological process, GO:0042594)
- GH: involved in, ISS
